Organism: Mus musculus
Source: Alliance of Genome Resources curated wild-type expression
Aspect: anatomical structure

Genes expressed here (1):
- Mab21l1 (mab-21-like 1): (TS17, RNA in situ) PMID:10349626

Further genes annotated to more specific terms (5):
- Phox2b (paired-like homeobox 2b)
- Lmx1b (LIM homeobox transcription factor 1 beta)
- Phox2a (paired-like homeobox 2a)
- Hoxb1 (homeobox B1)
- Tlx3 (T cell leukemia, homeobox 3)

Structure: rhombomere mantle layer
Identifier: EMAPA:32825
Parent terms: part of rhombomere lateral wall
Child terms with annotated genes: rhombomere 1 mantle layer (1); rhombomere 4 mantle layer (3); rhombomere 5 mantle layer (1); rhombomere 7 mantle layer (3)
